GO term: iron-sulfur cluster binding
Species: Macaca mulatta
Database: Gene Ontology annotations
Description: Binding to an iron-sulfur cluster, a combination of iron and sulfur atoms.
Identifier: GO:0051536
Synonyms: Fe/S binding; iron sulfur cluster binding; iron sulphur cluster binding; iron-sulphur cluster binding
Parent terms: is a metal cluster binding
Child terms with annotated genes: 2 iron, 2 sulfur cluster binding (28); 3 iron, 4 sulfur cluster binding (1); 4 iron, 4 sulfur cluster binding (27)
Aspect: molecular function
Evidence codes: IBA biological aspect of ancestor; IEA electronic annotation

Genes annotated directly (3):
- BOLA2B (bolA family member 2B): enables, IBA
- NUBP1 (NUBP iron-sulfur cluster assembly factor 1, cytosolic): enables, IBA; IEA
- NUBP2 (NUBP iron-sulfur cluster assembly factor 2, cytosolic): enables, IEA; IBA

Genes annotated directly: enables, IEA (26):
- A0A5F8AHJ1
- AOX1 (aldehyde oxidase 1)
- AOX2 (aldehyde oxidase 2)
- AOX4 (aldehyde oxidase 4)
- CDK5RAP1 (CDK5 regulatory subunit associated protein 1)
- CDKAL1 (CDK5 regulatory subunit associated protein 1 like 1)
- CIAPIN1 (cytokine induced apoptosis inhibitor 1)
- DPYD (dihydropyrimidine dehydrogenase)
- ELP3 (elongator acetyltransferase complex subunit 3)
- ETFDH (electron transfer flavoprotein dehydrogenase)
- FDX1 (ferredoxin 1)
- FDX2 (ferredoxin 2)
- ISCA1 (iron-sulfur cluster assembly 1)
- ISCA2 (iron-sulfur cluster assembly 2)
- ISCU (iron-sulfur cluster assembly enzyme)
- LIAS (lipoic acid synthetase)
- LOC703026 (S-adenosyl-L-methionine-dependent tRNA 4-demethylwyosine synthase TYW1)
- MOCS1 (molybdenum cofactor synthesis 1)
- NDUFS1 (NADH:ubiquinone oxidoreductase core subunit S1)
- NDUFS7 (NADH:ubiquinone oxidoreductase core subunit S7)
- NFU1 (NFU1 iron-sulfur cluster scaffold)
- NUBPL (NUBP iron-sulfur cluster assembly factor, mitochondrial)
- RSAD1 (radical S-adenosyl methionine domain containing 1)
- RSAD2 (radical S-adenosyl methionine domain containing 2)
- SDHB (succinate dehydrogenase complex iron sulfur subunit B)
- XDH (xanthine dehydrogenase)

Further genes annotated to more specific terms (26):
A0A5F8A7R5 ACO1 ACO2 AIFM3 CISD1 CISD2 CISD3 CMAH EXO5 FXN GLRX3 IREB2 LOC700087 LOC705178 METTL17 MUTYH NDUFS8 NDUFV1 NTHL1 POLR3F PRIM2 RFESD RTEL1 SLC25A39 UBE2D1
UQCRFS1
